# Irf1 (interferon regulatory factor 1)

Organism: Mus musculus
Source: TFLink, small-scale evidence

Targets (26):
- Cxcl10 (C-X-C motif chemokine ligand 10): chromatin immunoprecipitation assay, inferred by curator [GTRD, TRRUST]; PMID 19929594, 29087512, 27924024
- Ifng (interferon gamma): inferred by curator [TRRUST]; PMID 29087512, 18802049
- Cxcl11 (chemokine (C-X-C motif) ligand 11): inferred by curator [TRRUST]; PMID 17202361, 29087512
- Nanos2 (nanos C2HC-type zinc finger 2): inferred by curator [TRRUST]; PMID 9510192, 29087512, 25957166
- Myd88 (myeloid differentiation primary response gene 88): chromatin immunoprecipitation assay, inferred by curator [GTRD, TRRUST]; PMID 29087512, 27924024, 7567467
- Upp1 (uridine phosphorylase 1): chromatin immunoprecipitation assay, inferred by curator [GTRD, TRRUST]; PMID 29087512, 20544543, 27924024
- Il27 (interleukin 27): chromatin immunoprecipitation assay, inferred by curator [GTRD, TRRUST]; PMID 24214980, 20435892, 20083668, 27924024, 29087512
- Il12b (interleukin 12b): chromatin immunoprecipitation assay, inferred by curator [GTRD, TRRUST]; PMID 12417340, 10975815, 25957166, 12517966, 17924060, 27924024 and 2 more
- Il4 (interleukin 4): inferred by curator [TRRUST]; PMID 25280793, 29087512
- H4c14 (H4 clustered histone 14): inferred by curator [TRRUST]; PMID 29087512, 11278666
- Mapk14 (mitogen-activated protein kinase 14): chromatin immunoprecipitation assay, inferred by curator [GTRD, TRRUST]; PMID 12232043, 29087512, 27924024
- Tnf (tumor necrosis factor): chromatin immunoprecipitation assay, inferred by curator [GTRD, TRRUST]; PMID 27924024, 29087512, 25957166, 18802049
- Nos2 (nitric oxide synthase 2, inducible): chromatin immunoprecipitation assay, inferred by curator [GTRD, TRRUST]; PMID 9510192, 29087512, 27924024, 25957166
- Sell (selectin, lymphocyte): chromatin immunoprecipitation assay, inferred by curator [GTRD, TRRUST]; PMID 19041738, 29087512, 27924024
- Tap1 (transporter 1, ATP-binding cassette, sub-family B (MDR/TAP)): chromatin immunoprecipitation assay, inferred by curator [GTRD, TRRUST]; PMID 14735146, 29087512, 27924024
- Cfb (complement factor B): chromatin immunoprecipitation assay, inferred by curator [GTRD, TRRUST]; PMID 11745388, 29087512, 27924024
- Tap2 (transporter 2, ATP-binding cassette, sub-family B (MDR/TAP)): chromatin immunoprecipitation assay, inferred by curator [GTRD, TRRUST]; PMID 11238639, 29087512, 27924024
- Ciita (class II transactivator): chromatin immunoprecipitation assay, inferred by curator [GTRD, TRRUST]; PMID 11464288, 14530341, 29087512, 27924024
- Ccl5 (C-C motif chemokine ligand 5): chromatin immunoprecipitation assay, inferred by curator [GTRD, TRRUST]; PMID 27924024, 29087512, 25957166, 16707500
- Ifnb1 (interferon beta 1, fibroblast): chromatin immunoprecipitation assay, inferred by curator [GTRD, TRRUST]; PMID 15494505, 29087512, 27924024
- Pigr (polymeric immunoglobulin receptor): chromatin immunoprecipitation assay, inferred by curator [GTRD, TRRUST]; PMID 29087512, 27924024, 9973374
- Il12a (interleukin 12a): chromatin immunoprecipitation assay, inferred by curator [GTRD, TRRUST]; PMID 15489234, 14568984, 27924024, 16824573, 29087512
- Foxp3 (forkhead box P3): inferred by curator [TRRUST]; PMID 29087512, 18641303
- Gbp2 (guanylate binding protein 2): chromatin immunoprecipitation assay, inferred by curator [GTRD, TRRUST]; PMID 27924024, 29087512, 17293456
- Cdkn1a (cyclin dependent kinase inhibitor 1A): inferred by curator [TRRUST]; PMID 29087512, 15509808
- Socs1 (suppressor of cytokine signaling 1): chromatin immunoprecipitation assay, inferred by curator [GTRD, TRRUST]; PMID 29087512, 10820262, 27924024
